Organism: Homo sapiens
Source: Harmonizome dataset DISEASES Text-mining Gene-Disease Association Evidence Scores
Set type: disease
Association: gene-disease associations from automated text-mining of biomedical literature
Measurement: association by text-mining

Genes (37):
- ZNF444 (zinc finger protein 444)
- EWSR1 (EWS RNA binding protein 1)
- KRT14 (keratin 14)
- GFAP (glial fibrillary acidic protein)
- KRT5 (keratin 5)
- CREB3L1 (cAMP responsive element binding protein 3 like 1)
- HSD11B2 (hydroxysteroid 11-beta dehydrogenase 2)
- BPIFA1 (BPI fold containing family A member 1)
- ACTA1 (actin alpha 1, skeletal muscle)
- SMARCB1 (SWI/SNF related BAF chromatin remodeling complex subunit B1)
- MIB1 (MIB E3 ubiquitin protein ligase 1)
- TP53 (tumor protein p53)
- ERBB2 (erb-b2 receptor tyrosine kinase 2)
- NR4A3 (nuclear receptor subfamily 4 group A member 3)
- KRT7 (keratin 7)
- MAML2 (mastermind like transcriptional coactivator 2)
- POU5F1B (POU class 5 homeobox 1B)
- NUTM1 (NUT midline carcinoma family member 1)
- POLI (DNA polymerase iota)
- POU5F1 (POU class 5 homeobox 1)
- KRT8 (keratin 8)
- FUS (FUS DNA/RNA binding protein)
- MCM2 (minichromosome maintenance complex component 2)
- SS18 (SS18 subunit of BAF chromatin remodeling complex)
- S100P (S100 calcium binding protein P)
- CD34 (CD34 molecule)
- PBX1 (PBX homeobox 1)
- MCM7 (minichromosome maintenance complex component 7)
- MUC4 (mucin 4, cell surface associated)
- ETV6 (ETS variant transcription factor 6)
- ETV3 (ETS variant transcription factor 3)
- MYOG (myogenin)
- MYOD1 (myogenic differentiation 1)
- NGFR (nerve growth factor receptor)
- CDH1 (cadherin 1)
- PDGFRA (platelet derived growth factor receptor alpha)
- PGR (progesterone receptor)

Gene list: myoepithelial carcinoma
A carcinoma that derives_from myoepithelial cells. (Human Disease Ontology, DOID_4838)
